keratohyalin granule (GO:0036457)
Homo sapiens, miEAA, GO Annotations indirect mature

microRNAs (66):
- hsa-miR-483-3p
- hsa-miR-4264
- hsa-miR-940
- hsa-miR-4430
- hsa-miR-6855-3p
- hsa-miR-499b-5p
- hsa-miR-302f
- hsa-miR-1972
- hsa-miR-335-5p
- hsa-miR-4513
- hsa-miR-6787-5p
- hsa-miR-143-5p
- hsa-miR-6512-3p
- hsa-miR-1908-5p
- hsa-miR-6877-3p
- hsa-miR-4466
- hsa-miR-6849-3p
- hsa-miR-6893-5p
- hsa-miR-5193
- hsa-miR-8069
- hsa-miR-500b-3p
- hsa-miR-6792-3p
- hsa-miR-663a
- hsa-miR-5090
- hsa-miR-4685-5p
- hsa-miR-4650-5p
- hsa-miR-3141
- hsa-miR-219b-3p
- hsa-miR-6720-5p
- hsa-miR-4711-5p
- hsa-miR-1247-3p
- hsa-miR-4725-5p
- hsa-miR-744-5p
- hsa-miR-8083
- hsa-miR-4750-3p
- hsa-miR-4704-3p
- hsa-miR-6879-3p
- hsa-miR-4649-3p
- hsa-miR-1178-3p
- hsa-miR-3135b
- hsa-miR-941
- hsa-miR-660-3p
- hsa-miR-6837-5p
- hsa-miR-4722-5p
- hsa-miR-122-5p
- hsa-miR-6499-3p
- hsa-miR-6819-3p
- hsa-miR-675-5p
- hsa-miR-124-3p
- hsa-miR-1827
- hsa-miR-6808-5p
- hsa-miR-5698
- hsa-miR-4768-3p
- hsa-miR-1825
- hsa-miR-25-5p
- hsa-miR-6775-5p
- hsa-miR-4499
- hsa-miR-6753-5p
- hsa-miR-4742-3p
- hsa-miR-504-3p
- hsa-miR-4494
- hsa-miR-766-3p
- hsa-miR-3934-3p
- hsa-miR-3652
- hsa-miR-4733-3p
- hsa-miR-4691-5p
